# protein localization to kinetochore (GO:0034501)

Organism: Mus musculus
Source: miEAA, GO Annotations indirect mature

microRNAs (10):
mmu-miR-1936, mmu-miR-582-5p, mmu-miR-204-5p, mmu-miR-425-5p, mmu-miR-15a-5p, mmu-miR-451a, mmu-miR-504-5p, mmu-miR-1896, mmu-miR-669b-5p, mmu-miR-5101
